Gene list: Focal Adhesion Homo sapiens WP306
Species: Homo sapiens
Database: Enrichr library WikiPathways 2016
Set type: genes taking part in a curated pathway
Resource: http://www.wikipathways.org/index.php/Download_Pathways

Genes (191):
ACTB, ACTG1, ACTN1, AKT1, AKT2, AKT3, ARAF, ARHGAP5, BAD, BCAR1, BCL2, BIRC2, BIRC3, BLK, BRAF, CAPN1, CAV1, CAV2, CAV3, CCND1, CCND2, CCND3, CDC42, CHAD, COL11A1,
COL11A2, COL1A1, COL1A2, COL2A1, COL3A1, COL4A1, COL4A2, COL4A4, COL4A6, COL5A1, COL5A2, COL5A3, COL6A2, COMP, CRK, CTNNB1, DIAPH1, DOCK1, EGF, EGFR, ELK1, ERBB2, FARP2, FGR, FLNA,
FLT1, FN1, FYN, GRB2, GSK3B, HCK, HGF, HRAS, IBSP, IGF1, IGF1R, ILK, ITGA10, ITGA11, ITGA2, ITGA2B, ITGA3, ITGA4, ITGA5, ITGA6, ITGA7, ITGA8, ITGA9, ITGAD, ITGAE,
ITGAL, ITGAM, ITGAV, ITGAX, ITGB1, ITGB2, ITGB3, ITGB4, ITGB5, ITGB6, ITGB7, ITGB8, JUN, KDR, LAMA1, LAMA2, LAMA3, LAMA4, LAMA5, LAMB1, LAMB2, LAMB3, LAMC1, LAMC2, LAMC3,
LOC100505984, MAP2K1, MAP2K2, MAP2K3, MAP2K5, MAP2K6, MAPK1, MAPK12, MAPK4, MAPK6, MAPK7, MAPK8, MAPK9, MET, MYL6, MYLK, MYLK2, PAK1, PAK2, PAK3, PAK4, PAK5, PAK6, PARVB, PDGFA,
PDGFB, PDGFC, PDGFD, PDGFRA, PDGFRB, PDPK1, PELO, PGF, PIK3CA, PIK3CB, PIK3CD, PIK3CG, PIK3R1, PIK3R2, PIK3R4, PIK3R5, PIP5K1C, PPP1R12A, PTEN, PTK2, PTK6, PXN, RAC1, RAC2, RAC3,
RAF1, RAP1A, RAP1B, RAPGEF1, RELN, RHOA, RHOB, ROCK1, ROCK2, SELENOP, SHC1, SHC3, SOS1, SPP1, SRC, SRMS, STYK1, TESK2, THBS1, THBS2, THBS3, THBS4, TLN1, TNC, TNK1,
TNK2, TNN, TNR, TNXB, TXK, VASP, VAV1, VCL, VEGFA, VEGFB, VEGFC, VEGFD, VTN, VWF, XIAP, ZYX
